KPNA7 (Homo sapiens): relations recorded in curated interaction databases

KPNA7 interacts with H1-2 (BioGRID) [PMID 18258596]; IKBKG (BioGRID) [PMID 26060253]; KPNB1 (IntAct) [PMID 20701745]; LARP7 (BioGRID) [PMID 29845934]; MEPCE (BioGRID) [PMID 29845934]; SLFN11 (BioGRID) [PMID 33536335]; TWIST1 (BioGRID) [PMID 23375009]; USP1 (BioGRID) [PMID 21466675].
KPNA7 is in a complex with KPNB1 (IntAct) [PMID 14681455, 20701745, 20818336, 26173234].